Organism: Homo sapiens
Source: ChEA3 tissue library, innate immunity
Content: genes co-expressed with the factor in samples of this tissue

Co-expressed genes (300):
HOXB8, CFI, CYP26B1, TF, RFLNA, RARB, DACT2, RBP1, NDNF, SFRP4, OPCML, LRRC10B, CYP26A1, SYT10, PRIMA1, ZNF436, NR2F1, HS6ST1, MMP17, SULF1, GABRQ, SLC16A9, GCSHP2, DHRS3, CACNG3,
AKAP12, TMEM132B, ESPN, MINAR1, FAM167A, METRN, SLC44A5, ATOH8, FAM181A, DNM1P24, RAI14, NELL2, SOX21, ECEL1, STXBP6, RP11-281O15.2, GFRA1, RP5-875O13.7, FNDC5, PBX1, NELL1, GPR39, PDLIM3, PRKD1, KBTBD11,
HEG1, GPC6, TAFA5, NSG1, GLI2, HOXB6, CDH11, PDE7B, KIAA1958, SOX3, CPLX3, PIPOX, HOXB3, ARHGAP29, CABP7, CP, AIF1L, SLC1A2, TRPC4, LIMCH1, FBLN5, MSI2, RHOBTB3, LIX1, PPP2R2C,
RP11-232A1.2, COL18A1, LAPTM4B, LRP1B, DIRAS2, DKK3, RP11-346J10.2, SLIT2, SFRP1, LCA5, PIEZO2, C2orf80, HSPA12A, SEMA3E, SLC6A1, PTPRU, GBX2, ARK2C, IL17RD, ALPK2, RBM20, B3GALT1, SLC25A6P6, COL2A1, GRIK3,
PLXNA2, NAV2, SLC18A3, PLPPR1, MCC, RP11-268P4.2, DCLK1, RP1-20N2.7, MXRA5, SPOCK1, DBX1, RP11-155G14.5, KCNK2, NHS, RP11-791G16.5, THSD7B, FLNC, FAM149A, PCDH18, LOXL1, WWTR1, SEMA3A, ADAMTS9, PCP4, RP11-812D23.1,
CHRDL1, ELFN1, AC006466.5, PDGFD, ABCA8, TUNAR, LBX1, KCNIP1, SMOC2, PLOD2, LTBP3, DOK6, CHPF, AGGF1P5, MYCN, CADM2, NKAIN4, OSMR, ITGB4, ZNF395, LYPD1, TENM4, RBMS3, RP11-1J11.1, CNR1,
SYT7, EPHB2, CCDC85C, FBXL7, MKRN4P, SESN3, LLNLF-187D8.1, NPY5R, ACSS3, SPOCK3, TSPAN18, WNK2, PCDHA3, PLSCR5, IL1RAPL1, SCD, SORBS2, DAB2IP, SPEG, CLSTN2, CFAP91, ERC1, VWA3A, LRATD1, MCHR1,
SLC22A23, INHBB, CSPG5, SYT2, ADCYAP1R1, DCLK2, FBLN2, NINL, NMU, CDH4, LRP2, STON1, CTNNA3, CDC42EP4, ERBB4, CELSR2, KCTD3, EGFR, CHN1, HEPH, WNT2B, BRINP1, TSPAN11, PCDH8, RPL37P4,
PSRC1, BRINP3, ANK1, ADGRL2, ASCL1, CLDN2, ASTN1, PODXL, ST6GALNAC3, RNF150, PRRC2B, FMN2, KIFAP3, ARNT2, CACNA2D2, SRGAP3, SHROOM3, SPRY1, ESPNP, PREX2, SORBS1, IGSF9B, ARMC3, UACA, STOX2,
PARD3, ARPP21, LYPD6, MYT1L, PLAT, SEMA4G, SPATA6, WASF3, PPP2R2B, SEMA3B, EFNB1, ENO1, IGFBP5, KRTAP10-1, DUSP8P1, THBS4, NRCAM, USP17L3, SDK2, MIR1915HG, FER1L4, IFFO2, HEPN1, CNTNAP3B, SH3BGRL2,
SORCS3, ANO1, PROS1, ANK2, AADAT, CXXC4, COL13A1, OLFM1, ABHD17C, ATP8A2, SEMA6D, AC008694.3, PLEKHA6, AASS, RGMA, GYG2, CCDC110, CTXND1, ELOVL5, NDFIP1, KRT18P3, RGS8, CEP70, SPHKAP, LZTS1,
FAM184A, HILPDA, DENND5B, CAPN5, AC011043.1, MDFI, BMS1P10, ISLR2, ASAP3, ZNF618, TGFB2, EXOC6B, PRPH, FAM90A21P, CFAP126, FAT3, ACACA, SYT9, TUB, NAP1L1, CECR2, APBB2, FOXN4, COL11A1, PPP1CB

Transcription factor: HOXB5 (homeobox B5)
